# Sarcolysin

Organism: Homo sapiens
Source: DSigDB
Evidence: PubChem bioassay activity

Targets (5):
- ALDH1A1 (aldehyde dehydrogenase 1 family member A1): Potency 31.6228 uM
- CBX1 (chromobox 1): Potency 0.0067 uM
- EHMT2 (euchromatic histone lysine methyltransferase 2): Potency 10.6213 uM
- MAPT (microtubule associated protein tau): Potency 28.1838 uM
- TDP1 (tyrosyl-DNA phosphodiesterase 1): Potency 0.2239 uM; Potency 0.2818 uM; Potency 5.1735 uM; Potency 7.3078 uM
